Relations of Homo sapiens CRABP2 in MSigDB transcription factor motif sets, through Pathway Commons

CRABP2 has its expression controlled by ESR1; ESRRA; FOXA1; HNF4A; LMO2; MAX; MYC; NR2F2; PITX2; PPARA; RXRB; SMAD3; SREBF1; TCF3.